# beta-glucosidase activity

Organism: Candida albicans SC5314
Source: Gene Ontology annotations
Aspect: molecular function
Evidence codes: IBA biological aspect of ancestor

Catalysis of the hydrolysis of terminal, non-reducing beta-D-glucose residues with release of beta-D-glucose.

Genes annotated directly (3):
- BGL22 (Bgl22p): enables, IBA
- CAALFM_C301820WA (uncharacterized protein): enables, IBA
- CAALFM_C505360CA (hydrolase): enables, IBA

Further genes annotated to more specific terms (12):
- ACF2 (Acf2p)
- BGL2 (glucan 1,3-beta-glucosidase)
- CAALFM_C114060WA (17-beta-hydroxysteroid dehydrogenase-like protein)
- CAALFM_C401220CA (uncharacterized protein)
- ENG1 (endo-1,3(4)-beta-glucanase)
- EXG2 (glucan exo-1,3-beta-glucosidase)
- MP65 (putative family 17 glucosidase)
- SCW11 (putative glucan endo-1,3-beta-D-glucosidase)
- SCW4 (Scw4p)
- SPR1 (Spr1p)
- SUN41 (putative glucosidase)
- XOG1 (glucan 1,3-beta-glucosidase)

Identifier: GO:0008422
Synonyms: beta-D-glucosidase activity; beta-glucoside glucohydrolase activity
Parent terms: is a glucosidase activity
Child terms with annotated genes: glucan exo-1,3-beta-glucosidase activity (6); glucan endo-1,3-beta-D-glucosidase activity (8); glucan endo-1,6-beta-glucosidase activity (2)
